# HP_INCREASED_NUMBER_OF_SKIN_FOLDS

Organism: Homo sapiens
Source: MSigDB 2026.2.Hs, Human Phenotype Ontology

Increased number of skin folds

Members (7):
- ALDH18A1 (aldehyde dehydrogenase 18 family member A1)
- ELN (elastin)
- FBLN5 (fibulin 5)
- GGCX (gamma-glutamyl carboxylase)
- MAPRE2 (microtubule associated protein RP/EB family member 2)
- PTBP1 (polypyrimidine tract binding protein 1)
- TUBB (tubulin beta class I)

Exact source: HP:0007522
